PMC4696196-12864 2015 2351 MOESM2 ESM.xlsx-HumanPPIs-HS Gene MAP3K14
Homo sapiens, Enrichr library Rummagene kinases

Study: PMC4696196
Set type: gene sets mined from supplementary tables of open-access papers
Resource: https://rummagene.com/

Genes (187):
ECH1, AGGF1, MYG1, KHDC1L, SUPT7L, CEMIP2, WDR48, TARS1, SECISBP2L, RANBP2, CD59, ZNF451, BROX, AP3B2, PEDS1, SNRNP200, AKR1B1, EGR1, BBOF1, SSR2, PFDN5, MED1, KIAA1549L, TMED10, SAP18,
ZKSCAN4, SLC15A2, GFM2, HSPA5, DDX10, SRSF5, CPEB3, PPP1R42, RNF2, DMGDH, ANKRD44, TMF1, SPTLC1, KCNIP1, TNFAIP8, COMMD3-BMI1, NFE2L2, IL7R, SCAF4, SNTB2, PALLD, MYOF, CENPC, ARRDC5, STAM2,
ZKSCAN3, PTBP2, HSPA14, NRP1, IFTAP, RNF38, SMS, RBM7, IFNAR2, UBE2V2, DDIT3, EFCAB5, TMEM167A, AP3M1, TMX1, CAP1, LYSMD1, FRS2, DCAF6, AMMECR1, DIDO1, GLOD4, CAPZA2, GLUD2, RSL24D1,
COMMD8, RETREG1, MOB4, SINHCAF, DNAJC18, UGDH, IRAG1, IL6ST, ZC3H11B, SPATA31D3, UFM1, LGALS3, ZBTB38, SRP68, GPBP1, ARID2, PAH, NEXN, EPCAM, EXOC1, NUMB, UQCRB, OSBPL1A, AZIN1, DNAJB11,
ANAPC10, SETDB1, GLUD1, FGFR2, PP2D1, LPGAT1, SGIP1, PHYHIPL, VCPIP1, CACYBP, STON1, FMO2, CALR3, BEND6, BACH1, FGA, ERP27, RARB, PHC3, STON1-GTF2A1L, VCAM1, CREBZF, ROCK2, PPP3R1, SIRT1,
PARVA, SPAG9, OXR1, ARHGDIB, DNAJB4, QKI, HOMEZ, F13A1, PCDH1, FHIP2A, TMED5, PTPN6, CALM1, CCT8, N4BP2L2, TSPAN6, ATP5ME, BMI1, PEDS1-UBE2V1, PDK3, SNRPB2, BAZ2B, BPNT2, NAPG, EIF1B,
HSPA8, SPOP, VDAC2, SPACA1, FILIP1, SGCB, XPA, TMBIM6, CCDC90B, ANKRD66, LPAR6, ZBTB44, ZC3H11A, RHOT1, HDAC9, SLC30A1, NHLRC2, PTEN, CABYR, GORAB, IDO1, ELF1, TRA2B, ATP6AP2, MAGED1,
SPRY1, SH3RF1, PI4K2B, OARD1, AHCY, KHDC1, STX8, IST1, PRKAR1A, YME1L1, POLR2H, TCEA1
